Organism: Macaca mulatta
Source: Gene Ontology annotations
Aspect: cellular component
Evidence codes: IBA biological aspect of ancestor; IEA electronic annotation

Genes annotated directly (2):
- CNGA3: part of, IBA; IEA
- CNGB3: part of, IBA; IEA

Genes annotated directly: part of, IBA (4):
CNGA1 CNGA2 CNGA4 ZNF319

GO term: intracellular cyclic nucleotide activated cation channel complex
A protein complex that forms a transmembrane channel through which cations ions may pass in response to an intracellular cyclic nucleotide binding to the channel complex or one of its constituent parts.
Identifier: GO:0017071
Parent terms: is a cation channel complex
